# M15.97 Cell death

Organism: Homo sapiens
Source: BloodGen3 blood transcription modules
Method: co-expression across 16 blood transcriptome conditions

Genes (17):
- ST13P4 (ST13, Hsp70 interacting protein pseudogene 4)
- CIDECP1 (CIDEC pseudogene 1)
- DMAC2L (distal membrane arm assembly component 2 like)
- CCNDBP1 (cyclin D1 binding protein 1)
- LOC730455
- SH3GLB2 (SH3 domain containing GRB2 like, endophilin B2)
- ROGDI (rogdi atypical leucine zipper)
- EIF3B (eukaryotic translation initiation factor 3 subunit B)
- GABARAPL2 (GABA type A receptor associated protein like 2)
- FAHD1 (FAH domain containing oxaloacetate decarboxylase 1)
- AGBL5 (AGBL carboxypeptidase 5)
- ACP1 (acid phosphatase 1)
- CTSB (cathepsin B)
- SERF2 (small EDRK-rich factor 2)
- LOC643310
- LOC652672
- MYG1 (MYG1 exonuclease)

Module aggregate: A36
